positive regulation of alpha-beta T cell differentiation
Gallus gallus, Gene Ontology annotations

Any process that activates or increases the frequency, rate or extent of alpha-beta T cell differentiation.

Identifier: GO:0046638
Synonyms: positive regulation of alpha-beta T lymphocyte differentiation; positive regulation of alpha-beta T-cell differentiation; positive regulation of alpha-beta T-lymphocyte differentiation; up regulation of alpha-beta T cell differentiation; up-regulation of alpha-beta T cell differentiation; upregulation of alpha-beta T cell differentiation
Parent terms: is a positive regulation of T cell differentiation; is a positive regulation of alpha-beta T cell activation; is a regulation of alpha-beta T cell differentiation
Regulates: positively regulates alpha-beta T cell differentiation
Child terms with annotated genes: positive regulation of CD4-positive, alpha-beta T cell differentiation (10); positive regulation of CD8-positive, alpha-beta T cell differentiation (2)
Aspect: biological process
Evidence codes: IEA electronic annotation

Genes annotated directly (3):
- GLI3 (GLI family zinc finger 3): involved in, IEA
- IHH (indian hedgehog): involved in, IEA
- SHH (sonic hedgehog): involved in, IEA

Further genes annotated to more specific terms (11):
- ANXA1 (annexin A1)
- BRD2 (bromodomain containing 2)
- EP300 (E1A binding protein p300)
- NCKAP1L (NCK associated protein 1 like)
- NFKBIZ (NFKB inhibitor zeta)
- OPA1 (OPA1, mitochondrial dynamin like GTPase)
- PCASP1 (paracaspase 1)
- PRKCZ (protein kinase C zeta)
- RARA (retinoic acid receptor alpha)
- RUNX3 (runt related transcription factor 3)
- ZBTB7B (zinc finger and BTB domain containing 7B)
